Transcription factor: MTERF2 (mitochondrial transcription termination factor 2)
Species: Homo sapiens
Database: ChEA3 tissue library, prostate
Content: genes co-expressed with the factor in samples of this tissue

Co-expressed genes (300):
ZNF84, RSRC2, ZDHHC17, ZNF10, LUC7L3, GOLGA6L9, ETFBKMT, COQ7, SREK1, CEP290, UBE3A, SLC2A11, TLCD5, OSGEP, TRIM52, PPP1R12A, ARHGEF9, TTC19, LMBR1L, MATCAP1, KRABD2, ICA1, TM2D3, ARID4B, MLH3,
ZNF181, NHLRC3, RPAIN, SNX1, DAAM1, TCEAL4, ANKRD49, ARID4A, BCLAF1, CENATAC, SLX4IP, TARS3, SPIN2A, GOLGA8B, SNRNP35, FAM219B, PAN3, CFAP70, TERF2IP, ZNF559, SCAPER, IFT88, ZMAT1, LYRM9, CCDC14,
ZNF268, ATRX, TTC8, KRABD5, PHIP, GOLGA6L5P, MYEF2, ZNF433, ZNF44, RP11-737O24.3, DNASE1, KIF3A, RPS27L, DNAI7, TADA2A, HMGB1P41, NFYB, PTGR2, APPL2, STX19, SLC25A27, DDX55, CCT6B, XPA, RBM39,
KDM5A, SECISBP2L, TRMT10B, DCAF16, PNN, CPSF6, RP11-213G2.3, ZNF780B, CAMK2B, ZNF226, RRP8, C11orf65, ZFAND6, HCFC2, KRR1, PLCB4, ANKRD26, SETDB2, MPHOSPH8, CFAP68, RBM25, RPGRIP1L, ZNF320, ELP2, STAG3L2,
TTC14, LUC7L, PCF11, ZC2HC1C, CEP295, FAM133B, SPRY3, LONP2, AHI1, QTGAL, ITFG2, MIA3, SLC24A1, ZNF33B, CYP2R1, WDR73, GOLGA8A, EP400P1, NKTR, BBS2, PPP1R3E, ZNF776, ZNF674, CNOT2, OGA,
DYNC2H1, RP11-437B10.1, SCAF11, NEK5, ANKS1B, PABPN1, ZNF667, EPM2AIP1, MAP3K13, ZNF721, METTL25, PIPOX, GDF11, ZNF682, ASB8, CHD6, LRRFIP1P1, SLC68A2P, NOL3, LYRM1, PRPF39, ZNF33A, HMGB1P24, ANAPC7, KCNRG,
SMIM10L1, KMT5B, GPRASP3, ZNF829, BAIAP3, CTD-2026D20.3, APH1B, N4BP2L2, TSPAN31, CNTD1, SPIN3, MTERF4, PNISR, IFT81, PHKB, PCMTD1, NARF, LINC02210, HYPK, ZNF542P, POLI, NEMF, TRNT1, GKAP1, CWF19L2,
ARGLU1, COX20, PCNX4, MTND6P22, ZNF83, USP15, NPIPA1, CEBPZOS, ZNF548, RRN3P3, FAM111A, SENP6, ACADSB, GOLGA6L4, ZNF766, RP11-12A20.7, RP11-551L14.4, NSRP1, DMAC2L, CHD2, ABCA5, RPL10AP1, TMOD2, ZFP82, RP11-561O4.1,
ZNF606, PIAS2, ZNF570, BORCS7, RBM4B, HERC2P9, ZNF224, TTC3, CYP2F1, AC092881.1, PIGP, THUMPD1, HERC2P5, SULT1A1, SLC25A16, SMARCE1, CRYZL1, GTF2H5, YPEL1, RP11-16E23.4, CLK3, LRRC49, EEA1, FAM180B, ZNF791,
SRSF6, ZNF782, SEC63, ICA1L, MAP3K12, AKAP9, CRBN, SYNJ2BP, ZC3H13, BP-2189O9.2, VN1R1, CCDC186, RP11-468E2.4, TTC3P1, AL354822.1, SNX22, ZFYVE16, RBBP6, MYL5, ZNF891, ODR4, SETD6, DLEU1, RIC3, RPL17-C18orf32,
TTC17, ARMCX3, ZNF546, SPRYD4, DIS3L, ATP5PDP4, TMEM144, HERC2P8, RAB2B, ZNF141, PURA, DNAAF8, CEP95, ZFP14, ZNF25, HACD3, SECISBP2, STX17, RPL21P123, TBCEL, SDCCAG8, PPP1R9A, RBM41, RPS6KL1, CATSPER2,
TMBIM4, NAIP, GCC2, CPPED1, RPL32P3, DGKB, BIVM, BKGD, TCAF1, ADI1, MTCO1P28, CREBZF, FAN1, HDHD2, FAM227B, PIGM, TARBP1, ZNF641, KIAA0232, ZNF280D, PPM1K, PRKXP1, RPGR, SUDS3, N4BP2
